# phosphate ion transmembrane transport (GO:0035435)

Organism: Caenorhabditis elegans
Source: WormEnrichr library GO Biological Process 2018
Set type: genes annotated to a Gene Ontology biological process

Genes (11):
C14C10.1, C33F10.12, F01G4.6, pitr-1, pitr-2, pitr-3, pitr-4, pitr-5, pitr-6, slc-25A10, T05F1.8
